Phenotype: cleft secondary palate
Species: Mus musculus
Database: Mouse Genome Informatics, Mammalian Phenotype annotations of single-gene genotypes
Description: congenital fissure of the tissues normally uniting to form the secondary palate
Identifier: MP:0009890
Synonyms: partial cleft palate
Parent terms: is a cleft palate; is a abnormal secondary palate morphology
Child terms with annotated genes: abnormal palatal shelf elevation (53); submucous cleft palate (3); cleft hard palate (3); cleft soft palate (2)

Genes whose perturbation gives this phenotype (117):
- Adgra2 (adhesion G protein-coupled receptor A2): Adgra2<tm1.1Vlcg>/Adgra2<tm1.1Vlcg> PMID:21282641
- am (amputated): am/am PMID:7441149
- Arl6 (ADP-ribosylation factor-like 6): Arl6<tm2Vcs>/Arl6<tm2Vcs> PMID:27170093
- Bnc2 (basonuclin zinc finger protein 2): Bnc2<Gt(pU21)18Imeg>/Bnc2<Gt(pU21)18Imeg> PMID:19706529
- Bpnt2 (3'(2'), 5'-bisphosphate nucleotidase 2): Bpnt2<Gt(KST245)Byg>/Bpnt2<Gt(KST245)Byg> PMID:18539921
- Br (brachyrrhine): Br/Br PMID:9482226
- Cacna1s (calcium channel, voltage-dependent, L type, alpha 1S subunit): Cacna1s<mdg>/Cacna1s<mdg> PMID:14300095
- Cask (calcium/calmodulin dependent serine protein kinase): Cask<Tg(Bnlf1)1Wln>/Y PMID:8494785
- Ccn2 (cellular communication network factor 2): Ccn2<tm1Kml>/Ccn2<tm1Kml> PMID:12736220
- Cdk13 (cyclin dependent kinase 13): Cdk13<tm1a(EUCOMM)Hmgu>/Cdk13<tm1a(EUCOMM)Hmgu> PMID:31440507
- Cdkn1c (cyclin dependent kinase inhibitor 1C): Cdkn1c<tm1Kat>/Cdkn1c<tm1Kat> PMID:10731669; Cdkn1c<tm1Kat>/Cdkn1c<+> PMID:10731669
- Chd7 (chromodomain helicase DNA binding protein 7): Chd7<Whi>/Chd7<+> PMID:16207732
- Chrd (chordin): Chrd<tm1Emdr>/Chrd<tm1Emdr> PMID:12810603
- Chuk (conserved helix-loop-helix ubiquitous kinase): Chuk<tm1Ver>/Chuk<tm1Ver> PMID:10346820
- Col2a1 (collagen, type II, alpha 1): Col2a1<tm1(SOX9)Crm>/Col2a1<+> PMID:15132997
- Crebbp (CREB binding protein): Crebbp<tm2Pkb>/Crebbp<tm2Pkb> PMID:16237459
- Crk (Crk proto-oncogene, adaptor protein): Crk<tm1.1Cur>/Crk<tm1.1Cur> PMID:16880535
- Crkl (Crk like proto-oncogene, adaptor protein): Crkl<snoopy>/Crkl<snoopy> PMID:25565927
- Ctnnbip1 (catenin beta interacting protein 1): Ctnnbip1<tm1Taki>/Ctnnbip1<tm1Taki> PMID:15148409
- cycsp: cycsp/cycsp PMID:11818962
- Dhcr7 (7-dehydrocholesterol reductase): Dhcr7<tm1Gst>/Dhcr7<tm1Gst> PMID:11560960
- Dlg1 (discs large MAGUK scaffold protein 1): Dlg1<Gt(gt1.8geo)1Ber>/Dlg1<Gt(gt1.8geo)1Ber> PMID:11238884
- Dlx2 (distal-less homeobox 2): Dlx2<tm1Jlr>/Dlx2<tm1Jlr> PMID:7590232; Dlx2<tm1Jlr>/Dlx2<tm1Jlr> PMID:9187081
- Dlx5 (distal-less homeobox 5): Dlx5<tm1Jlr>/Dlx5<tm1Jlr> PMID:10433912; Dlx5<tm1Levi>/Dlx5<tm1Levi> PMID:10433909
- Dph1 (diphthamide biosynthesis 1): Dph1<tm2Bhr>/Dph1<tm2Bhr> PMID:24895408
- Ednrb (endothelin receptor type B): Ednrb<s-36Pub>/Ednrb<s-36Pub> PMID:17693063
- Efnb1 (ephrin B1): Efnb1<tm1.1Sor>/Efnb1<tm1.1Sor> PMID:15037550; Efnb1<tm1.1Sor>/Y PMID:19515977
- Eh (hairy ears): Eh/Eh PMID:17520166
- Esrp1 (epithelial splicing regulatory protein 1): Esrp1<m1Btlr>/Esrp1<tm1.2Rpc> PMID:32253237
- Eya1 (EYA transcriptional coactivator and phosphatase 1): Eya1<tm1Rilm>/Eya1<tm1Rilm> PMID:10471511
- Far (first arch): Far/Far PMID:7440954
- Fgf10 (fibroblast growth factor 10): Fgf10<tm1Wss>/Fgf10<tm1Wss> PMID:15199404
- Fgf18 (fibroblast growth factor 18): Fgf18<tm1Dor>/Fgf18<tm1Dor> PMID:11937493
- Fgf9 (fibroblast growth factor 9): Fgf9<Eks>/Fgf9<Eks> PMID:12140681; Fgf9<tm1.2Zqch>/Fgf9<tm1.2Zqch> PMID:33959039
- Fgfr2 (fibroblast growth factor receptor 2): Fgfr2<tm1.1Dsn>/Fgfr2<tm1.1Dsn> PMID:15199404; Fgfr2<tm4Lni>/Fgfr2<tm4Lni> PMID:15316116; Fgfr2<m1Sgg>/Fgfr2<+> PMID:20503384
- Fign (fidgetin): Fign<fi>/Fign<fi> PMID:16751186
- Flna (filamin, alpha): Flna<Dilp2>/Y PMID:16825286
- Foxc2 (forkhead box C2): Foxc2<tm1Miu>/Foxc2<tm1Miu> PMID:9409679
- Foxf2 (forkhead box F2): Foxf2<tm1Miu>/Foxf2<tm1Miu> PMID:12812790
- Fras1 (Fraser extracellular matrix complex subunit 1): Fras1<bfb>/Fras1<bfb> PMID:23469164; Fras1<bfb>/Fras1<bfb> PMID:24143185
- Fst (follistatin): Fst<tm1Zuk>/Fst<tm1Zuk> PMID:7885475
- Fuz (fuzzy planar cell polarity protein): Fuz<Gt(OSTGST001398)Lex>/Fuz<Gt(OSTGST001398)Lex> PMID:21935430
- Gab1 (growth factor receptor bound protein 2-associated protein 1): Gab1<tm1Wbm>/Gab1<tm1Wbm> PMID:17881575; Gab1<tm3Wbm>/Gab1<tm3Wbm> PMID:17881575; Gab1<tm2Wbm>/Gab1<tm2Wbm> PMID:17881575
- Gad1 (glutamate decarboxylase 1): Gad1<tm1Mrc>/Gad1<tm1Mrc> PMID:9326630; Gad1<tm1.1Bgc>/Gad1<tm1.1Bgc> PMID:20333300
- Gas1 (growth arrest specific 1): Gas1<tm1Fan>/Gas1<tm1Fan> PMID:17525797
- Gli2 (GLI-Kruppel family member GLI2): Gli2<tm1Alj>/Gli2<tm1Alj> PMID:9006072
- Grb2 (growth factor receptor bound protein 2): Grb2<tm2Paw>/Grb2<tm2Paw> PMID:11369229
- Gsk3b (glycogen synthase kinase 3 beta): Gsk3b<tm1Grc>/Gsk3b<tm1Grc> PMID:17293880; Gsk3b<tm1Grc>/Gsk3b<tm1Jrw> PMID:17293880; Gsk3b<tm1Jrw>/Gsk3b<tm1Jrw> PMID:17293880
- Gskip (GSK3B interacting protein): Gskip<tm1.2Ekn>/Gskip<tm1.2Ekn> PMID:26582204
- Hand2 (heart and neural crest derivatives expressed 2): Hand2<tm1Cse>/Hand2<tm1Dsr> PMID:17531968; Hand2<tm1Majh>/Hand2<tm1Majh> PMID:18501887
- Hoxa2 (homeobox A2): Hoxa2<tm1Ipc>/Hoxa2<tm1Ipc> PMID:7903601; Hoxa2<tm1Mrc>/Hoxa2<tm1Mrc> PMID:10529419; Hoxa2<tm1Grid>/Hoxa2<tm1Grid> PMID:7903600
- Hs2st1 (heparan sulfate 2-O-sulfotransferase 1): Hs2st1<Gt(pGT1.8TM)ST125Nimr>/Hs2st1<Gt(pGT1.8TM)ST125Nimr> PMID:9637690
- Ift172 (intraflagellar transport 172): Ift172<avc1>/Ift172<avc1> PMID:21653639
- Ift88 (intraflagellar transport 88): Ift88<Tg737Rpw>/Ift88<Tg737Rpw> PMID:12701101
- Inhba (inhibin beta-A): Inhba<tm1Zuk>/Inhba<tm1Zuk> PMID:7885473
- Irf6 (interferon regulatory factor 6): Irf6<tm1Mjd>/Irf6<tm1Mjd> PMID:17041603; Irf6<Gt(OST398253)Lex>/Irf6<Gt(OST398253)Lex> PMID:17041601; Irf6<clft1>/Irf6<clft1> PMID:20196077
- Itgav (integrin alpha V): Itgav<tm1Hyn>/Itgav<tm1Hyn> PMID:9827803
- Jag2 (jagged 2): Jag2<tm1Grid>/Jag2<tm1Grid> PMID:9531541
- Jmjd6 (jumonji domain containing 6): Jmjd6<tm1Gbf>/Jmjd6<tm1Gbf> PMID:15345036
- Kat6a (K(lysine) acetyltransferase 6A): Kat6a<tm1Avo>/Kat6a<+> PMID:22921202
- Kcnj13 (potassium inwardly-rectifying channel, subfamily J, member 13): Kcnj13<tm1(KOMP)Vlcg>/Kcnj13<tm1(KOMP)Vlcg> PMID:26402555
- Kcnj2 (potassium inwardly-rectifying channel, subfamily J, member 2): Kcnj2<tm1Swz>/Kcnj2<tm1Swz> PMID:10904001
- Lhx8 (LIM homeobox protein 8): Lhx8<tm1Lmgd>/Lhx8<tm1Lmgd> PMID:10611327
- Luzp1 (leucine zipper protein 1): Luzp1<tm1Acch>/Luzp1<tm1Acch> PMID:18801334
- Memo1 (mediator of cell motility 1): Memo1<tm1b(EUCOMM)Wtsi>/Memo1<tm1b(EUCOMM)Wtsi> PMID:26746790
- Meox2 (mesenchyme homeobox 2): Meox2<tm1Vpa>/Meox2<tm1Vpa> PMID:10403250
- Mn1 (Mn1 proto-oncogene, transcriptional regulator): Mn1<tm1Ecz>/Mn1<tm1Ecz> PMID:15870292; Mn1<tm1Ecz>/Mn1<+> PMID:15870292
- Msx1 (msh homeobox 1): Msx1<tm1Rilm>/Msx1<tm1Rilm> PMID:7914451; Msx1<tm1Bero>/Msx1<tm1Bero> PMID:16330189
- Nosip (nitric oxide synthase interacting protein): Nosip<Gt(OST138992)Lex>/Nosip<Gt(OST138992)Lex> PMID:25546391
- Ntn1 (netrin 1): Ntn1<tm1.2Good>/Ntn1<tm1.2Good> PMID:31162046
- Osr2 (odd-skipped related 2): Osr2<tm1Jian>/Osr2<tm1Jian> PMID:15175245; Osr2<tm1Jian>/Osr2<tm1Jian> PMID:21420399
- Pak1ip1 (PAK1 interacting protein 1): Pak1ip1<mray>/Pak1ip1<mray> PMID:23935987
- Pax9 (paired box 9): Pax9<tm1Rbal>/Pax9<tm1Rbal> PMID:9732271; Pax9<tm1.1(Osr2)Jian>/Pax9<tm1.1(Osr2)Jian> PMID:21420399
- Pbx1 (pre B cell leukemia homeobox 1): Pbx1<em1Dunw>/Pbx1<em1Dunw> PMID:31625560
- Pdgfc (platelet-derived growth factor, C polypeptide): Pdgfc<tm1Nagy>/Pdgfc<tm1Nagy> PMID:15361870; Pdgfc<tm1.1Hdin>/Pdgfc<tm1.1Hdin> PMID:17941048
- Pdgfra (platelet derived growth factor receptor, alpha polypeptide): Pdgfra<tm5Sor>/Pdgfra<tm5Sor> PMID:11782318
- Pds5a (PDS5 cohesin associated factor A): Pds5a<Gt(RRM243)Byg>/Pds5a<Gt(RRM243)Byg> PMID:19412548; Pds5a<Gt(RRM243)Byg>/Pds5a<+> PMID:19412548
- Pds5b (PDS5 cohesin associated factor B): Pds5b<tm1Jmi>/Pds5b<tm1Jmi> PMID:17652350
- Phc1 (polyhomeotic 1): Phc1<tm1Os>/Phc1<tm1Os> PMID:16024804
- Pitx1 (paired-like homeodomain transcription factor 1): Pitx1<tm1Jdr>/Pitx1<tm1Jdr> PMID:10101115
- Pkdcc (protein kinase domain containing, cytoplasmic): Pkdcc<tm1Hssk>/Pkdcc<tm1Hssk> PMID:19097194; Pkdcc<tm1.2Azun>/Pkdcc<tm1.2Azun> PMID:23792766
- Prdm16 (PR domain containing 16): Prdm16<csp1>/Prdm16<csp1> PMID:11818962; Prdm16<Gt(OST67423)Lex>/Prdm16<Gt(OST67423)Lex> PMID:20007998; Prdm16<csp1>/Prdm16<csp1> PMID:20007998; 2 more
- Prickle1 (prickle planar cell polarity protein 1): Prickle1<m2Ingm>/Prickle1<m2Ingm> PMID:24689077
- Prrx1 (paired related homeobox 1): Prrx1<tm1Tex>/Prrx1<tm1Tex> PMID:7758948
- Ptch1 (patched 1): Ptch1<dl>/Ptch1<dl> PMID:23897749
- Rad23b (RAD23 homolog B, nucleotide excision repair protein): Rad23b<tm1Gvh>/Rad23b<tm1Gvh> PMID:11809813
- Rcan2 (regulator of calcineurin 2): csp2/csp2 PMID:11818962
- Rfng (RFNG O-fucosylpeptide 3-beta-N-acetylglucosaminyltransferase): Rfng<tm2Tfv>/Rfng<tm2Tfv> PMID:10391239
- Ror2 (receptor tyrosine kinase-like orphan receptor 2): Ror2<tm1Ymi>/Ror2<tm1Ymi> PMID:14745966
- Rspo2 (R-spondin 2): Rspo2<ftls>/Rspo2<ftls> PMID:12782276; Rspo2<ftls>/Rspo2<+> PMID:12782276; Rspo2<tm1Nuv>/Rspo2<tm1Nuv> PMID:21237142; 1 more
- Runx2 (runt related transcription factor 2): Runx2<tm1Mjo>/Runx2<tm1Mjo> PMID:14688224
- Ryk (receptor-like tyrosine kinase): Ryk<tm1Stac>/Ryk<tm1Stac> PMID:10932185
- Ryr1 (ryanodine receptor 1, skeletal muscle): Ryr1<tm1.1Dhm>/Ryr1<tm1.1Dhm> PMID:18003898
- Satb2 (special AT-rich sequence binding protein 2): Satb2<tm1Rug>/Satb2<tm1Rug> PMID:16751105
- Sfn (stratifin): Sfn<Er>/Sfn<Er> PMID:479550
- Sh3pxd2a (SH3 and PX domains 2A): Sh3pxd2a<Gt(OST445753)Lex>/Sh3pxd2a<Gt(OST445753)Lex> PMID:25259869
- sho (shorthead): sho/sho PMID:13893329
- Shox2 (SHOX homeobox 2): Shox2<tm1Ypc>/Shox2<tm1Ypc> PMID:16141225
- Sim2 (single-minded family bHLH transcription factor 2): Sim2<tm1Shmb>/Sim2<tm1Shmb> PMID:12203729
- Skor2 (SKI family transcriptional corepressor 2): Skor2<Tn(sb-Tyr)1799B.CA7BOve>/Skor2<Tn(sb-Tyr)1799B.CA7BOve>
- Slc32a1 (solute carrier family 32 (GABA vesicular transporter), member 1): Slc32a1<tm1Bros>/Slc32a1<tm1Bros> PMID:16701208; Slc32a1<tm1.1Bgc>/Slc32a1<tm1.1Bgc> PMID:20333300
- Snai2 (snail family zinc finger 2): Snai2<tm2Grid>/Snai2<tm2Grid> PMID:17376812
- Sox2 (SRY (sex determining region Y)-box 2): Sox2<tm1Lpev>/Sox2<tm4Lpev> PMID:23638914
- Sox5 (SRY (sex determining region Y)-box 5): Sox5<tm1Vlf>/Sox5<tm1Vlf> PMID:11702786; Sox5<tm2.1Vlf>/Sox5<tm2.1Vlf> PMID:18543318
- Sox9 (SRY (sex determining region Y)-box 9): Sox9<tm1Crm>/Sox9<+> PMID:11371614; Sox9<tm1.1Gsr>/Sox9<+> PMID:11857796
- srt: srt/srt PMID:11818962
- Sumo1 (small ubiquitin-like modifier 1): Sumo1<Gt(RRQ016)Byg>/Sumo1<+> PMID:16990542
- Tbx1 (T-box 1): Tbx1<tm1.1Dsr>/Tbx1<tm1.1Dsr> PMID:15469978; Tbx1<tm1Pa>/Tbx1<tm1Pa> PMID:11242110; Tbx1<tm1Bld>/Tbx1<tm1Bld> PMID:12858556; 1 more
- Tbx10 (T-box 10): Tbx10<Dc>/Tbx10<Dc> PMID:15118109
- Tbx2 (T-box 2): Tbx2<tm1.1(cre)Vmc>/Tbx2<tm1.1(cre)Vmc> PMID:19769959
- Tbx22 (T-box 22): Tbx22<tm1.1Sta>/Tbx22<tm1.1Sta> PMID:19648291; Tbx22<tm1.1Sta>/Y PMID:19648291
- Tbx3 (T-box 3): Tbx3<tm1.1(cre)Vmc>/Tbx3<tm1.1(cre)Vmc> PMID:19769959
- Tgfb2 (transforming growth factor, beta 2): Tgfb2<tm1Doe>/Tgfb2<tm1Doe> PMID:9217007
- Tgfb3 (transforming growth factor, beta 3): Tgfb3<tm1Jhg>/Tgfb3<tm1Jhg> PMID:7493022
- Tmem107 (transmembrane protein 107): Tmem107<tm1Lex>/Tmem107<tm1Lex> PMID:28954202
- Wdr19 (WD repeat domain 19): Wdr19<twto>/Wdr19<twto> PMID:22228095
- Zeb1 (zinc finger E-box binding homeobox 1): Zeb1<Tw>/Zeb1<Tw> PMID:10669096; Zeb1<Tw>/Zeb1<Tw> PMID:11776395; Zeb1<tm2Yhi>/Zeb1<tm2Yhi> PMID:9389660

Further genes annotated to more specific terms (18):
Hyal2, Ripk4, Golgb1, Wiz, Arhgap29, Hhat, Six2, Specc1l, Tcof1, Trps1, Dhrs3, Zfhx4, Sp8, Mnt, Myh10, Loxl3, Fgfr1, Tgfbr3
